# syndromic X-linked mental retardation Hough type

Organism: Homo sapiens
Source: Alliance of Genome Resources disease annotations
Evidence codes: IAGP association of genotype and phenotype

A syndromic X-linked intellectual disability that is characterized by delayed development, intellectual disability, speech and language delay, and early-onset seizures and that has material basis in hemizygous or heterozygous mutation in the CNKSR2 gene on chromosome Xp22.

Associated genes (1):
- CNKSR2 (connector enhancer of kinase suppressor of Ras 2): implicated, IAGP

Identifier: DOID:0080242
Synonyms: CNKSR2-RELATED CONDITION; Houge-type X-linked syndromic mental retardation; intellectual developmental disorder, X-linked, syndromic, Houge type; INTELLECTUAL DISABILITY, X-LINKED, SYNDROMIC, HOUGE TYPE; MRXSHG
Parent terms: is a syndromic X-linked intellectual disability
